GO term: N-acylsphingosine amidohydrolase activity
Species: Gallus gallus
Database: Gene Ontology annotations
Description: Catalysis of the reaction: an N-acylsphing-4-enine + H2O = a fatty acid + sphing-4-enine.
Identifier: GO:0017040
Parent terms: is a hydrolase activity, acting on carbon-nitrogen (but not peptide) bonds, in linear amides
Aspect: molecular function
Evidence codes: IBA biological aspect of ancestor; IEA electronic annotation

Genes annotated directly (3):
- ASAH1 (N-acylsphingosine amidohydrolase (acid ceramidase) 1): enables, IEA; IBA
- ACER2 (alkaline ceramidase 2): enables, IEA; IBA
- ACER1 (alkaline ceramidase 1): enables, IEA; IBA

Genes annotated directly: enables, IEA (4):
- NAAA (N-acylethanolamine acid amidase)
- ACER3 (alkaline ceramidase 3)
- LOC121113366 (neutral ceramidase-like)
- A0A8V0ZPL7
